Transcription factor: PHOX2B (paired like homeobox 2B)
Species: Homo sapiens
Database: ChEA3 tissue library, retina
Content: genes co-expressed with the factor in samples of this tissue

Co-expressed genes (300):
RP5-1092L12.2, FTH1P25, OR2B6, RAD51AP1P1, RP11-831F12.3, CALHM1, RP11-728K20.1, CFL1P3, NEPNP, ODCP, TRIM51BP, RP11-8L18.2, CLEC1B, KLF3P1, ASS1P12, NF1P4, RP11-309P22.1, COX5BP3, AC002543.2, ATP8A2P3, EFCAB8, IL17A, SCB-64M4.1, EIF3LP1, RP5-837O21.8,
TEX38, RP11-18O15.1, LARP1P1, RP11-548K12.12, MRPS36P2, IL2RB, NF1P6, AGMO, AC092159.1, RPS2P44, ALLC, CTD-2353N24.1, CTB-152G17.4, REG1B, AOC4P, CTD-2160D9.1, LRRC53, BTG4P1, AC079395.1, MRPS18BP2, SPZ1, AC103563.7, RP11-289I10.3, RP11-477J21.2, RPSAP64,
RPL31P33, DDX6P1, HSD3BP1, RP3-358H7.1, RP11-1072N2.2, CLDN25, OR13F1, SLC28A1, CUBNP2, MTND4LP2, KLF3P2, RP11-812E19.10, RP11-88E18.1, OR5D18, RP11-955H22.2, OR6P1, GPBAR1, IGKV1D-37, ADGRE3, TNFSF8, SOCS5P2, ASTL, MTND2P14, OR51A4, RP11-172C16.4,
C11orf21, IGBP1P5, PRAMEF32P, AWAT1, RP11-397G17.1, KRTAP19-4, AC019097.7, RP11-293B7.1, SHC1P2, OR8U1, AKR1B1P6, OR4A41P, RP11-216M21.4, TTC24, SP7, FTLP6, IGLV2-33, BNIP3P35, THUMPD3P1, FCRL6, RP11-548K12.1, RP11-325E5.4, GAPDHP53, SPACA5, RPEP2,
KRTAP13-1, C3orf86P, RP11-169K19.1, FABP12P1, RP11-576N17.4, RP11-72M10.2, RP11-463M14.1, OR5F2P, OR10D3, IGKV2D-30, OR4A46P, IGKV1D-33, AC008850.3, MTND6P5, RP11-696N14.3, RP11-613F22.7, CTD-2117L12.3, IGHVII-23-1, RP11-568G20.2, RP11-388E23.4, AL662852.1, AL929561.1, BX248413.1, CR388407.1, CR547123.1,
CR933783.1, MRPL50P2, GAPDHP15, OR4F5, RP11-212J19.1, ARL2BPP6, OR51A2, SDHCP1, IGKV1OR2-2, Z95114.7, RP11-101K23.1, OR8H2, RP11-294L11.1, RP11-751L19.1, MIPEPP2, RP11-132M7.2, RP13-577H12.3, OR4X1, TXNP7, BNIP3P32, OR7E105P, RP4-633H17.2, RP11-1036E20.7, OR10X1, GS1-600G8.4,
RP11-472E5.3, OR5H8, RP3-455E7.1, RP11-386M24.1, AP000351.13, SYNE4, AC013269.5, MMP13, MTND6P12, ADAM20P3, RP3-455H14.1, OR5D14, RP11-459O16.7, ERVW-2, HMGB3P5, ADAM6, GPM6BP3, PRKACG, TAAR9, IGKJ3, OR7E46P, KRTAP4-5, MTND3P17, REXO1L8P, RP11-486M3.2,
OR4K5, OR4R2P, OR7E5P, RP11-568J23.7, RP3-359N14.1, RP11-560A7.1, RP11-471G13.2, MAPRE1P3, RP11-557C9.3, RP11-178C3.7, SS18L2P2, SLC20A1P1, SNRPGP11, MTCO2P20, DEFB112, RP11-758I14.2, FKBP4P2, SRRM1P2, CYP2A7P1, FKBP4P8, RP11-192C21.3, RP11-405F3.2, VN1R66P, HAUS4P1, OR11H2,
TRAV15, RP5-964H19.4, MTCYBP8, ELK1P1, TRBV9, CSTP2, RPSAP62, RAB9BP1, RP11-95P2.4, MTND1P33, CTD-2282P23.1, LINC03052, RP11-341A22.1, IGHD3-16, API5P2, RP11-191A15.4, REG3G, RP11-395A23.1, RP11-10L12.1, CTC-457E21.5, VN1R7P, IGHV1OR15-9, IGHV3-63, RP11-483E23.9, AC106883.1,
IGLV10-67, OR10H1, RP11-340M11.1, RP11-750I4.2, RP11-56P9.4, DPH3P2, RP11-483E23.7, HDGFL1, FRG2IP, RP11-298E10.1, OR2L3, OR2Q1P, IGLL4P, UBE2V1P11, OR10J1, RP11-152F13.10, HNRNPA1P65, OR4C15, RP11-32B5.2, OR5G1P, RP13-157F18.2, CTD-2314B22.2, MTCO2P1, ARL2BPP7, OR5BN2P,
AC016561.1, MTND4LP10, TRMT112P1, SNRPGP6, MTND3P5, TAAR2, NF1P10, RP1-43O17.1, SLC9A3P2, RP11-417L14.1, SOHLH1, ADAD1, AP000361.2, EEF1GP6, POM121L8P, TRIM43CP, AC007969.4, RP1-215K18.4, USP24P1, RP11-347H15.5, CTD-2319I12.9, RP4-742C19.12, RP11-393B14.2, CEACAM21, NPM1P11,
BNIP3P41, MTND4P10, TPSD1, B3GNT2P1, OR10H5, RSL24D1P2, RNGTTP1, RP11-453N3.7, RP5-937E21.1, RP11-259P15.1, HSPE1P14, RP11-697E23.1, MARK2P11, OR4U1P, MTCO2P18, PDE4DIPP1, IGKV1OR22-1, AP000593.6, RP11-558F24.2, RP11-104C4.2, CHRNA9, CYLC1, HMGB3P17, RP11-365P13.6, RP11-314A15.2
